microRNA set: positive regulation of myosin light chain kinase activity (GO:0035505)
Species: Rattus norvegicus
Database: miEAA, GO Annotations indirect mature

microRNAs (1):
- rno-miR-203a-3p
